Macrophage, Spleen, Fibrosarcoma
Mus musculus, CellMarker 2.0

Cell Ontology: CL:0000235
Papers: Coupled scRNA-Seq and Intracellular Protein Activity Reveal an Immunosuppressive Role of TREM2 in Cancer. Cell 2020 (PMID 32783915)
Tissue: Spleen
Condition: Fibrosarcoma

Marker genes (3):
- Cx3cr1 (C-X3-C motif chemokine receptor 1): experiment (PMID 32783915)
- Apoe (apolipoprotein E): experiment (PMID 32783915)
- C1qa (complement component 1, q subcomponent, alpha polypeptide): experiment (PMID 32783915)
